Organism: Homo sapiens
Source: Enrichr library SubCell BarCode
Set type: proteins located in a subcellular compartment
Resource: http://www.subcellbarcode.org/

Genes (62):
AASS, ABHD11, ACAD9, ADCK5, ALKBH7, AUH, BCAT2, BCL2L1, C22orf39, CEP63, CEP83, CHCHD1, CLPB, CLPP, CMC2, CNTROB, COX7C, DBT, FAM185A, FASTKD1, FASTKD2, GATD3, GCDH, GPT2, GUF1,
HARS2, HIP1, IBA57, LIN7C, LIPT2, MCCC1, MKKS, MLLT11, MRM2, MRPL12, MRPS10, MTIF3, MTO1, NDUFAF5, NME6, NUDT19, PDK3, PLCH2, PPA2, PTCD2, PTPN22, PTPRA, PTRH1, PYURF, SAXO6,
SLC25A32, SLC7A6, SLIRP, SMIM20, SOD2, TACO1, TIMM9, TK2, TMEM186, TOMM6, UQCC2, YBEY

Set: H322 Mitochondria Unclassified 30609389
